Gene list: JHOM2B
Species: Homo sapiens
Database: Harmonizome dataset CCLE Cell Line Gene Expression Profiles
Description: A immortal human ovary-derived fibroblast cell line cell that has the characteristics: Human ovary mucinous tubular adenocarcinoma cell line. Cell growth is slow. (Cell Line Ontology, CLO_0051444)
Set type: cell line
Association: gene-cell line associations by differential expression of gene across cell lines
Measurement: gene expression by microarray

High expression (394):
IYD, CEACAM5, STX19, ZDHHC20, MIER3, TNMD, SNX13, LOC100130428, NOX1, LOC100507283, PTK6, MACC1, PANK1, SLC17A4, SH3BGRL2, POF1B, CYP3A5, SCN11A, LRRC19, RNF186, SI, FAM131B, LNX2, CMPK1, NIPAL2,
DENND11, KDM7A, KLF3, MUC17, PLA2R1, CA13, CD164, BCL2L15, XIST, KRT20, ZC3H7A, LCOR, ZNF440, HOXA13, ATP9A, MFSD8, SACK1E, CHP2, DRD1, TSPAN8, ROCK2, NXPE1, ARFIP1, IL22RA1, TGIF1,
TMEM168, PRR15, PRXL2B, SLC26A3, PAX4, ATP6V1C2, SPAG1, ATP10B, OSBPL2, RSPO3, AP1AR, B3GAT1-DT, TMPRSS2, MUC13, HTR1D, TMEM176B, TM9SF3, TSPAN1, DIP2C-AS1, EIF2AK1, RNF32, CASK, NAPEPLD, BTBD1, OR51E1,
TMEM106B, BTNL8, FRYL, RAC1, SH3D19, STK24, KIF16B, CASP6, MOGAT3, MKRN1, SLC35A3, RAB11A, CYB5B, CNKSR1, MUC3A, TSPAN3, CGN, SLC25A40, MAP3K5, NR1I2, C3orf85, APPL2, LRRC66, IHH, CEACAM6,
GPSM2, LMTK2, CLK1, CNGA1, PLS1, SCARB2, WASL, B3GALT5, MSANTD2, MST1L, PNPLA8, RAB22A, KLHL34, PLXNB1, NHERF4, HNF4G, CLRN3, FAM135A, SLC6A20, TCFL5, PTPN12, STRN, GUCY2C, HOTTIP, CBX3P2,
GRM8, RNF103, FBXO34, MUC12, SLC17A5, LINC01558, KBTBD12, HDHD3, PATJ, GATAD1, LINC00342, TJP2, NHLRC2, POU2AF3, SLC22A3, TRIM2, FAM3D, MEP1A, LINC00543, ATP8A1, GASK1B, GPBP1L1, ZNRF2, WIPI2, CDH17,
SLC25A24, RBM47, FUT2, APOBEC1, COG5, LOC388692, REG4, SAP18, ABCC13, USP53, PLEKHS1, PPP1R14D, CFTR, OGA, LPIN2, MTMR11, EIF4EBP2, GSKIP, CALML4, VSIG10, IFT172, SLC44A1, TMEM54, COL28A1, ISX,
ARHGEF5, CUL4A, ARFGEF2, DIO3OS, SLC52A3, WNK2, TTC39B, ANO9, GFPT1, SNX30, CHMP1B, C1orf210, LGR6, TEP1, NAT2, SLC12A2, PTPN13, YWHAZ, STOX1, POU2AF2, PRELID3B, ZNF91, VSIG2, B3GLCT, TMEM41B,
NXPE4, PEX1, MUC20, CFDP1, TPRG1L, SULT2B1, BAZ2B, PLCB3, PSMG2, ARHGAP12, PIWIL1, CLCN3, GNA14, MYL12B, SLC44A4, TMEM270, FNIP2, LOC93432, GNE, CDX2, CNPPD1, GPA33, SEMG1, HEPH, FUT6,
PIP5K1B, CYP3A7, BCL2L14, CHDH, HSD11B2, MTIF3, RAB25, CEP170B, FMO5, FCHO2, VAV3, CDH1, TRIM10, C3orf52, PHF20L1, ZKSCAN1, SLC44A5, CFAP92, GOLPH3L, CSTL1, EPB41L4B, CRYL1, LRATD1, LOC730102, CALM1,
ANKRD12, GGT6, TMEM144, TAF4, SULT1A1, GK5, CLDN12, AQP5, LOC441179, YWHAB, ELF3, C1GALT1, PARM1, LOC100506730, SLC35D2, TM9SF2, HLCS, SLC44A3, SIM2, TRIM15, CYP4F12, NEUROG3, CNNM4, ZNF252P-AS1, PLA2G10,
KCNE3, LRRC1, KLF6, EPS8L3, BCO1, ZNF763, TSIX, BCAS1, SLC1A1, GCNT3, DIDO1, GRTP1, MST1R, ANKS4B, LOC653739, MS4A8, LPCAT3, PRSS8, CAMK2N1, SACK1B, CDHR3, MEX3D, CTTNBP2, PSORS1C1, STAU1,
ZNF3, SAMD5, OLFM4, CYP2B6, ZMYM2, RNF39, CDX1, UBE2B, ZNF252P, POU5F1P3, ITPR3, SP1, PLEKHA6, FAM221A, PRELID2, ABLIM2, ERN2, LGALS4, ABHD17C, FREM1, PLCB1, TPRXL, CCDC142, CADPS, SERPINB5,
CMTR2, NWD2, PTBP3, ZBTB1, ZSCAN4, ITFG2, HSD17B11, NEURL1B, CBLC, CLDN4, GPR15LG, LRRC75A, ERBB3, SMIM15, TASP1, TMEM176A, ACSL5, VAV2, ANXA13, KRCC1, LARP4B, IFT88, DEK, RASEF, RAB5B,
SLC35D3, C15orf62, STK35, DLG3, PDZD8, PPP1R36, GET4, DNAH12, KDELR2, UBE3C, PLEKHH1, GPRIN2, LAMP1, RALA, PLEKHA1, LIN7C, IGSF9, NCBP1, CHMP4B, SLMAP, HECA, FOXD2, CTDSPL, FOXA3, ZDHHC6,
C4BPA, NCOA5, LMO7, TPMT, COLCA1, LY75, KIF5B, TJP3, LRP11, RTN3, TMF1, LFNG, VIL1, PTPRU, VAPB, PREP, TM4SF20, OTULINL, CAMSAP3

Low expression (1264):
GPR27, SNAP47, STRADA, ADSL, IL36A, PERM1, PDE6G, MYOZ1, FAM47C, CIDEB, TVP23C, DPF1, ZC3H7B, MRPL58, BARHL1, LLGL1, DSCAM, PSMC5, HRH3, CHODL, GABARAPL3, JMJD6, KIF25-AS1, HCFC1R1, MUC5B,
LOC90784, MRPL55, MRPS23, DNAJB13, LOC100129098, TMCO5A, OR1Q1, RPTOR, TTLL9, ALOX15B, PDCD1LG2, SHISAL1, C16orf82, CARMIL2, CACNG5, CYP2A6, EME1, HTR4, SNPH, TSNARE1, TACO1, ASPDH, CMKLR1, AMER3, PAX5,
IGDCC3, NDUFB10, PES1, GABRA1, HROB, NDUFAF8, SRRD, SNU13, DNAAF6, OR2B6, PTGER3, TRAV12-1, DYNLL2, HOXD9, SNF8, GFER, LILRA2, LIMS2, FGF1, BMP8A, NMT1, GPR85, ARSI, MRPL40, TBCE,
SLC30A8, PEX5L-AS2, GNPAT, MTCL3, ACTN2, LILRB2, MTR, FLYWCH1, CPXCR1, DNAI1, METTL23, WRAP53, SLC35B1, KCTD2, RNASE3, THOC5, APBB1IP, PIK3CD-AS1, BPIFA3, IRAG1, CRMA, NANOS3, PACRG, SLC8A3, GRIN1,
TBX2, PRSS53, PTRH2, MRPS7, ELP5, ITGA2B, PSMD3, CDH15, MRPL28, FNDC4, PTTG2, ASMTL-AS1, PRR32, NR0B1, GPSM1, ZMYND10, F11, MSI1, TFIP11, SLC5A5, ITGB3, TRPV2, GZMA, WDFY4, OXLD1,
TRAJ28, POLR2F, LOC100652824, SPATA31H1, MYOG, CACNB1, TRAV8-6, RHAG, CCDC137, PGS1, TRAV30, MAP3K10, FCER1G, TBKBP1, MRPL27, LILRB3, DRG1, SLC35F1, GRIK5, DQX1, OR1F1, NUTM1, GAMT, GPR26, SNX12,
KRABD1-AS1, SPOCD1, MPP2, CATSPERZ, SEZ6L, ADCY2, CHRNB2, ITIH4, ARHGAP33, HAO1, HOXD12, MCHR1, TRIM37, STAC2, SMG8, MYL2, PSMB3, MRPL10, OXT, FSIP1, SPATA16, SLC17A7, HCCAT5, CFAP206, RBFOX3,
RD3, TREM2, EFHD1, CTLA4, KCNH1, ENDOV, ADM2, LOC645321, LOC100133461, MRTFA, EMC6, ZMAT5, ADRA2B, CWC25, RPL13AP17, B4GALNT1, SPATA31D1, CAMKV, TUB, NME1, ADAMTS18, S100A12, AGAP2, LRP2, SLAMF8,
CTRL, FBXO27, CPED1, TCEA2, TSR3, CLPB, DNAI2, FBLL1, SOX10, ACTL6B, FAM107A, LMOD1, ADAMTS10, SLC9A9, GZMK, UCN3, KCTD19, PPP1R16B, STARD3, COA6, ECSCR, RPP30, CD79A, ADAMTS5, TIPE2,
CEP85L, SRARP, TAT, PLA2G6, PMCHL1, NKX3-1, SLC22A7, FTSJ3, ANK1, POLR3H, ISLR2, SYT2, IQCF5, KREMEN2, GAS7, TRIM46, CCDC197, MTNAP1, DCXR, WNT6, GRIP2, CRYGC, MOS, ASPNAT, AK5,
LAPTM5, LST1, TMCC2, TULP1, AATF, DNAJC18, KLRG1, H3-4, SORCS1, ADAMTS9, SRP68, DMBT1, ERAL1, NCDN, DAZL, CSF1, PAX3, NPR1, MYOZ3, GFRA1, CCL17, IL21R, BGN, RAD51C, CXCL13,
PART1, INSL5, APOA5, EPO, KIF1A, UBE2O, TNFRSF10C, ALK, ATP1B2, PIP4K2B, GRM5, ENPP6, MIR1-1HG, LAIR1, MDGA1, LOC100506851, SEPTIN4, SUPT4H1, CCDC43, LRRC23, MRM1, ACTG2, CPS1-IT1, GGTA1P, TBL3,
MROH8, PTGDS, ZNHIT6, PIGS, LOC100506122, PLAC1, TBX20, ADAM7, FSAF1, ZNF598, NLGN2, PCCB, PKMYT1, NCKAP5L, GPR88, SCN5A, CADM3, STUM, LCE1B, ANGPTL2, CYP26A1, ARHGAP9, SCNN1G, NUBP2, FFAR1,
NPRL3, LRRC59, GPR68, PLIN1, ABCG4, OLFML1, ASPG, NCR3, CNR1, PRRX2, CLDN5, GNAO1, GSTM5, DBF4B, EFTUD2, PKLR, EPHA8, SH2D3C, NUMBL, NPM2, FAM238C, GGA3, LSM10, ARV1, SF3A1,
COL9A2, MED31, TMEM119, LRRC4, RAI2, RFPL3, NAPSB, RPF1, MYLK3, CSMD1, LYG2, ZNF174, HOTAIR, DTNA, INVS, CFAP96, POU6F1, HOXC5, HSCB, GATA4, AFF2, FAT3, UTP18, CDC27, EMID1,
ANKS1B, PCDH9, NTPCR, NAT9, TIMM22, GRPR, NEURL4, CRIP3, LGALS1, CEACAM3, ITK, PPFIA2, PLIN5, SAMM50, GNPTG, NUP88, MRGPRX4, DEMA1, SYCE3, TREML3P, TBX18, ITGA8, TGM5, CLNK, TACR3,
AMZ2, GDF3, GHRL, MIXL1, FLYWCH2, IKBIP, OGFOD3, KRABD3, CACNA1H, MYL10, APOL2, SCUBE3, DDI1, LOC285423, RELN, PRF1, ABCG8, INSYN1, GFAP, AFF3, LINC00324, SEMA6C, RPUSD1, REEP2, NUP210P1,
MRPL12, PAK3, LTF, C10orf62, DEFA4, HEATR1, SYCN, CCNA1, KLHDC7B, FOXN4, KCNK9, LSM1, TBXA2R, SERPINA2, KCND3, CYP1A2, PSAPL1, GYPA, ARL4D, SLITRK2, CYBC1, XIRP1, QKI, TMEM255B, TKTL1,
IRAG1-AS1, PSKH2, MYPN, SYNE1, SAMD14, C12orf56, TMEM143, CD5L, AIPL1, NXPH3, GATA1, H4C6, PNLIPRP1, AP2B1, CHRNA9, NTRK3, LTK, TEX38, POLR3D, KPNB1, KCNJ1, LOC100505515, SIRPB2, ADHFE1, KCNJ5,
LINC00458, NBPF3, FAM110D, SCTR, WDR3, ODAPH, FGF11, KRTAP8-1, DDR2, CATSPERD, SAP30BP, TAC3, RPS20, HEATR6, ZSCAN32, SPMAP2, VIPR2, SLX4, SPATA3, ITGA11, GNG7, KCNK12, CXCR1, SYPL2, PRKN,
IL31RA, TRAV40, C3AR1, C22orf39, IMPG2, LHX3, WAS, PPP1R17, ABCA4, MAGI2-AS3, CD80, GPSM3, SLC13A5, HLA-DQA1, HHIPL2, GREB1L, SLC35F3, AGXT2, PPP1R9B, CD1E, ASIC4, ANKRD40, IGHD, LOC340357, PRKCB,
SPATA32, HMGB4, PCDHGC5, AMHR2, LOC100506457, IL17C, AIF1, GPS1, SIGLEC7, CORO6, WT1-AS, ABCC12, TUBG1, SCARF2, DACT3, SOX11, MARCHF11, GBA3, SLC6A17, SPACA9, ZCWPW1, PRDM14, HAGH, CFAP157, LINC00410,
TIFAB, RCOR2, ELAVL4, PRCD, TPD52L3, SLC10A1, NKIRAS2, KCNIP4, ITGAL, LRRC43, CNGB1, NPB, SUPT6H, CLCN7, FEV, TP63, APC2, SLC1A6, ADORA1, HEATR9, ZNF683, CIDEA, KLK13, VSTM4, THAP7-AS1,
FOXC2, GLA, LOC730098, SLC1A2, ELF5, HSPB6, JMJD4, TRAV8-1, CYP2A13, ZNF771, MTNR1B, LILRA4, RPS6KB1, UFD1, CASKIN1, CHMP6, LHX6, MUSK, LOC285847, IGHE, NKAIN1, ODAD1, VMA12, VAT1L, SLC6A13,
SCGB1A1, NUDT17, KIF26B, TLE6, DRG2, ZMAT4, NNAT, FAM234B, POLG2, DAAM2, MDH1B, KLF14, GRB2, LINC00471, CCDC38, ALG12, PDE1B, PCDH10, IRGM, C3orf18, MAP1A, TSHB, SCN2A, VENTX, H1-7,
GCKR, MMD2, HS3ST2, RAB3IL1, NCR1, LINC00327, CD300LG, THBD, ADAM11, NPBWR1, PROK2, GPS2, LOC100130872, MAPDA, ANO2, SLC38A3, LORICRIN, DLX4, LINC01561, NECTIN1, IFT20, COL5A1, AMER2, PRMT1, HDHD5-AS1,
MYOD1, MRPL45, MED24, GALP, SLC5A4, DDX47, PNMT, DRD2, NIPAL4, IRAK3, BEND2, ANAPC11, NR4A3, NYAP1, DLGAP3, OR2J2, LY6G6D, CA14, GGN, CATSPERE, KCNAB1, TPGS2, CLEC4M, MANF, UTP6,
CCDC13, SDF2, ANKRD13B, VN1R1, TMTC1, CLIP3, C18ORF21, COL13A1, COX11, TXN2, NRXN3, ELSPBP1, ALOXE3, ATXN7L3, EGFLAM, LZTR1, CTDNEP1, GIP, CCL13, CNTNAP1, IL5RA, CACNA1G, IGFBP1, NLGN3, SERPINA12,
KNCN, PHYHIPL, GABRB3, MIA3, THY1, MAGEA1, TMPRSS6, MFAP1, NARF, HPCA, IQSEC3, EXOC7, TMEM94, LTBP2, KCNN1, PSMD12, LOC100505978, CBY2, PLXND1, FMN2, LINC00161, SLC39A6, NCAPH2, SLCO4C1, CXCR2,
CLEC4GP1, MOBP, SLC5A2, KCNE5, LOC100506274, TIGD7, GSK3A, PI15, ABCC11, MLST8, TMEM25, CST4, GFRA2, OCA2, TP53BP1, MMP8, GRM7, SDF2L1, SEMA6B, METTL21C, SGCD, GSDMC, PEMT, ASXL3, CFAP58,
CLDN10, SMC1B, LGALS8-AS1, MMP21, HSPB2, NOL11, PCDHB12, PNPLA5, DLGAP1, ANKRD54, GRIK2, NLRC3, TREML2, STXBP4, RPS19BP1, CDH18, KLK9, LINC00293, XYLT2, DMGDH, SPTBN4, PATE2, HUS1B, DOK5, ACAP1,
KRT73, CABIN1, HOXC11, CCL21, GIPC3, MARK4, RADIL, TPSG1, SHISA9, CSF2RA, CHI3L1, P4HA3, NPAS3, EDDM3A, HEYL, CLDN19, SPAG5-AS1, HOXD1, CPZ, ROM1, STX8, METTL22, RET, CLDN17, ATPAF2,
NEUROD6, TYW3, MORC2-AS1, CRHR1, C20orf173, CFAP210, RGS6, GADD45GIP1, FMNL1, NKD2, TTI2, PIRT, ZNF221, SPSB4, MEOX1, CST7, HCG22, MYBPC3, MRC2, ZNF527, GTF2B, RIPOR3, GDNF, CTRB2, AJAP1,
SPAG5, TTC36, BLTP2, TTN, CFAP61, SCAMP3, FXR2, TMEM108, BAAT, PSME3, IGLV3-19, RECQL5, MTUS2, HAVCR2, COASY, AMDHD2, PECAM1, MMP11, PDE1C, TK1, ZNF843, CD93, KCNIP3, DLL3, IL27RA,
DUOXA1, AP1B1, LENEP, TRIM51, DIO2, FUT2BP, C10orf90, UQCC2, INTS4P1, TBX6, KRTAP4-12, HRG, SLC34A3, RAB39B, GABBR2, VPS53, PRPH, CCT8L2, PIP, UNC5C, TMSB4Y, TANC2, IGSF21, PHOX2A, ATP1A4,
IL11RA, TENM2, THAP7, MRPL53, CYB5R3, PPM1F, EXOC3L2, OPTC, PCDHGA9, INSL4, ADCYAP1, PRG2, TNFRSF9, LTA, GNGT2, ZNF512B, HPYR1, PICSAR, CTU2, OR5V1, GPR162, NR3C1, CNGA4, TLK2, ASB16,
TMC2, COL10A1, NTN5, GPR6, JAKMIP1, COL20A1, HBE1, ZNF671, CFAP53, GALNT13, SACS-AS1, TEDC2, BPIFB4, ANKS3, PRSS37, LMAN1L, PCDH12, PDE2A, MIEN1, HIF3A, IGSF11-AS1, BOC, BCS1L, CNP, SLIRP-OT1,
ESR1, MARCHF4, CFAP221, SCML4, ADAM20, DHX40, S1PR4, FAHD2A, COMMD1, SLC25A30, TMEM130, KYAT1, ADAMTS8, SOX21, PRAC2, SLC28A1, GSTZ1, NHLH2, LAMB4, TMEM132D, DNAJC7, COL14A1, SYDE1, OSTCP1, TXNDC2,
CRMP1, CBARP, GIMAP8, AOC3, BOD1L2, TTC41P, RARB, CALCB, ARMC7, OLFML2B, CD3E, PNLDC1, FTCD, GSG1, NEFH, KLHL1, SLC22A14, ANKRD34A, KCNA2, SOHLH1, BCAN, GPR15, FSHB, ENAM, A1BG-AS1,
INKA2, PER1, FZD9, ESX1, NPHS2, LINC01565, TAFA5, AVPR1B, CCDC88A, NSG1, WIPF3, CNTN2, RFNG, EBF2, OLFM1, R3HCC1, AP3B2, EXD1, APOF, LOC100506882, ST8SIA3, NUP133, LRRC8C, ZFHX4, P2RY1,
DVL2, TSPYL2, DSEL, ST3GAL3, CRTC1, ATP8B5P, MDH1, ADRB3, CDH8, MMP19, DPYSL5, LOC100507461, CRH, ANGPTL4, ELN, ROBO4, AQP9, SOX17, GH1, SPINT3, LRRC18, TMEM145, NKX2-3, PTN, TDRG1,
CCDC40, LOC100507480, CACNA1I, NFAM1, SULT4A1, PDE11A, SEC14L3, LOC100505555, CD84, AWAT1, TEX55, HSPA5, ASCC2, KDM5D, TSPAN32, C1QL1, EIF4A3, P3H1, WFIKKN2, LILRB5, SLFNL1, PELP1, DOCK3, CFAP47, CCNB3,
ZNF229, APOA1, ZNF334, RHEX, ZDHHC11, CACNG6, KLHL10, COPRS, LOC100127974, SMYD1, ZDHHC19, RLBP1, CD6, INPP5K, CD300LB, EXOC8, ORC4, SPOP, TSPAN11, HMHB1, HOXC13, LOC100507403, LOC100506675, GLIS1, ANKRD2,
GCK, ADRA1A, TMED5, TSSK1B, NGF, RUVBL2, IL6, SPATA4, SYP, CCDC127, LOC574538, TMEM88, ANAPC15, C17orf75, SLC13A4, EXOSC7, EIF5A, CD209, HHAT, ANGPTL7, ESS2, SIGLEC9, MAPK8IP3, PRELP, TEX44,
MGC27382, ZNF385A, PRPS1, RTCB, CD3G, POTEKP, CHRD, CERS3, KLF9, CNIH4, SOCS3, LOC284395, PDE6A, CERS5, RBP5, TREX2, NELFE, DEFB132, OR8G2P, CNTROB, OR10J1, PROKR2, POLR3K, TEX56P, FILIP1,
ADPRM, C11orf21, C8A, FGFR1, XPNPEP3, C1QBP, BNIP1, TRAC, MGC12916, GDF5, ACTL8, ITGAX, EVC, PGLYRP3, WDR93, ATP5MC1, MRPL47, KPTN, OPN1SW, DNTT, SPAG7, ADGRE1, ADAMTS15, CNN1, UBE2Z,
PMCHL2, PF4, C11orf86, CLCA2, ZNF75A, FBXO7, EXTL1, EFCAB13, TSPYL5, MGAT5B, PRDX6, RSAD1, RHOT1, ELAVL3, IGFN1, GEMIN6, SUSD2, AMPH, PTCH2, TRPC5, TMEM190, LRRC4C, FGF14, TSPAN18, CHL1-AS2,
DESI1, PDX1, LOC100506999, C3P1, NPY6RP, GSG1L, RPGRIP1, BRSK1, DNM1P46, LRFN2, TDRD10, COPS4, SLC39A3, EIF3L, SEZ6, PKD1L1-AS1, EXO1, PNPO, TRIML1, TSHZ2, JPH3, RIMS2, SPRR4, CTIF, BEST1,
DKKL1, HLA-DQB1, NTMT1, MDGA2, GPR173, RNF187, NOX5, RORC, MORN1, METTL26, SLC25A17, MIR497HG, APOBEC3D, MAD2L2, NBEA, PTH2, AVPR1A, UBN1, SLC25A3, LZTS1, VCF1, RAB5C, PTGDR, TCAP, RNFT1,
RXYLT1, FAAP100, FGF23, IGSF10, IGLV5-45, MIR1915HG, LOC100506813, PCDHGB5, ICA1L, NTSR2, NAT16, SLC38A12, BIRC5, FXR1, GUCA1C, TFAP4, VGLL2, LY6S-AS1, HOXD-AS2, DLX5, PURG, GABBR1, RAI1, KCNQ2, SASH3,
ZFY, RASL10A, INTS2, LOC388882, DYRK3, LOC100506371, ZCRB1, KRTAP1-1, KCTD16, LOC100506405, LGI1, LOC286149, RWDD2B, ASCL1
